Organism: Homo sapiens
Source: Harmonizome dataset DGIdb Drug Targets 2026
Set type: drug
Association: protein-drug associations by data aggregation and curation
Measurement: association by data aggregation

Genes (29):
- SLC2A1 (solute carrier family 2 member 1)
- ALB (albumin)
- NAT2 (N-acetyltransferase 2)
- TSPO (translocator protein)
- GABRR2 (gamma-aminobutyric acid type A receptor subunit rho2)
- GABRR3 (gamma-aminobutyric acid type A receptor subunit rho3)
- GABRR1 (gamma-aminobutyric acid type A receptor subunit rho1)
- CCKBR (cholecystokinin B receptor)
- GABRQ (gamma-aminobutyric acid type A receptor subunit theta)
- GABRG1 (gamma-aminobutyric acid type A receptor subunit gamma1)
- GABRE (gamma-aminobutyric acid type A receptor subunit epsilon)
- GABRD (gamma-aminobutyric acid type A receptor subunit delta)
- GABRB3 (gamma-aminobutyric acid type A receptor subunit beta3)
- GABRB1 (gamma-aminobutyric acid type A receptor subunit beta1)
- GABRG2 (gamma-aminobutyric acid type A receptor subunit gamma2)
- GABRP (gamma-aminobutyric acid type A receptor subunit pi)
- GABRA3 (gamma-aminobutyric acid type A receptor subunit alpha3)
- GABRB2 (gamma-aminobutyric acid type A receptor subunit beta2)
- GABRA2 (gamma-aminobutyric acid type A receptor subunit alpha2)
- GABRG3 (gamma-aminobutyric acid type A receptor subunit gamma3)
- GABRA1 (gamma-aminobutyric acid type A receptor subunit alpha1)
- ABCG2 (ATP binding cassette subfamily G member 2 (JR blood group))
- GABRA5 (gamma-aminobutyric acid type A receptor subunit alpha5)
- G6PD (glucose-6-phosphate dehydrogenase)
- GABRA4 (gamma-aminobutyric acid type A receptor subunit alpha4)
- ABCB1 (ATP binding cassette subfamily B member 1)
- GABRA6 (gamma-aminobutyric acid type A receptor subunit alpha6)
- CYP2C19 (cytochrome P450 family 2 subfamily C member 19)
- AR (androgen receptor)

Gene set: DIAZEPAM
A 1,4-benzodiazepinone that is 1,3-dihydro-2H-1,4-benzodiazepin-2-one substituted by a chloro group at position 7, a methyl group at position 1 and a phenyl group at position 5. (Chemical Entities of Biological Interest Ontology, CHEBI_49575)
Link: https://dgidb.org/results?searchType=drug&searchTerms=DIAZEPAM
